# histone H3K79 methyltransferase activity

Organism: Bos taurus
Source: Gene Ontology annotations
Aspect: molecular function
Evidence codes: IEA electronic annotation

Catalysis of the reaction: S-adenosyl-L-methionine + histone H3 L-lysine (position 79) = S-adenosyl-L-homocysteine + histone H3 N6-methyl-L-lysine (position 79). This reaction is the addition of a methyl group to the lysine residue at position 79 of the histone H3 protein.

Genes annotated directly (1):
- DOT1L (DOT1 like histone lysine methyltransferase): enables, IEA

Identifier: GO:0031151
Synonyms: histone H3K79 methylase activity; histone lysine N-methyltransferase activity (H3-K79 specific); histone methylase activity (H3-K79 specific); histone methyltransferase activity (H3-K79 specific); histone-H3K79 methyltransferase activity
Parent terms: is a protein-lysine N-methyltransferase activity; is a histone H3 methyltransferase activity
Child terms with annotated genes: histone H3K79 trimethyltransferase activity (1)
